# utilization of carbon source: decreased (glycerol)

Organism: Saccharomyces cerevisiae S288C
Source: Saccharomyces Genome Database phenotype annotations

Genes whose perturbation gives this phenotype (233):
- IFM1: null, homozygous diploid, systematic mutation set, strong growth defect PMID:16729036
- MRPS12: null, homozygous diploid, systematic mutation set, strong growth defect PMID:16729036
- GPD1: overexpression, classical genetics PMID:8196651
- ATP11: null, homozygous diploid, systematic mutation set, strong growth defect PMID:16729036
- EMI1: null, homozygous diploid, systematic mutation set, moderate growth defect PMID:16729036
- MEF2: null, homozygous diploid, systematic mutation set, moderate growth defect PMID:16729036
- RPB9: null, homozygous diploid, systematic mutation set, moderate growth defect PMID:16729036
- MHR1: null, homozygous diploid, systematic mutation set, strong growth defect PMID:16729036
- VPS54: null, homozygous diploid, systematic mutation set, moderate growth defect PMID:16729036
- CYT1: null, large-scale survey, strong phenotype PMID:15886332
- COQ8: reduction of function, classical genetics PMID:18319072
- LSC1: null, classical genetics PMID:9874242
- MRPL33 (mitochondrial 54S ribosomal protein uL30m MRPL33): null, homozygous diploid, systematic mutation set, strong growth defect PMID:16729036
- LSC2: null, classical genetics PMID:9874242
- MRPS5: null, homozygous diploid, systematic mutation set, strong growth defect PMID:16729036
- ATP23: null, homozygous diploid, systematic mutation set, strong growth defect PMID:16729036
- CBF2: conditional, classical genetics, elevated temperature (31°C) PMID:22870406
- RRG8: null, homozygous diploid, systematic mutation set, strong growth defect PMID:16729036
- MSR1: null, homozygous diploid, systematic mutation set, strong growth defect PMID:16729036
- MRPL6: null, homozygous diploid, systematic mutation set, strong growth defect PMID:16729036
- PET111: null, homozygous diploid, systematic mutation set, moderate growth defect PMID:16729036
- HAP5: null, homozygous diploid, systematic mutation set, strong growth defect PMID:16729036
- CBS1: null, homozygous diploid, systematic mutation set, strong growth defect PMID:16729036
- CDC40: null, homozygous diploid, systematic mutation set, moderate growth defect PMID:16729036
- RIP1: null, large-scale survey, strong phenotype PMID:15886332; null, homozygous diploid, systematic mutation set, strong growth defect PMID:16729036
- SPT20 (Spt20p): null, homozygous diploid, systematic mutation set, strong growth defect PMID:16729036
- MRPL4: null, homozygous diploid, systematic mutation set, moderate growth defect PMID:16729036
- VMA21: null, homozygous diploid, systematic mutation set, moderate growth defect PMID:16729036
- NRP1: null, large-scale survey, strong phenotype PMID:15886332
- RVS167: null, homozygous diploid, systematic mutation set, strong growth defect PMID:16729036
- OXA1: null, homozygous diploid, systematic mutation set, strong growth defect PMID:16729036
- YKL118W: null, homozygous diploid, systematic mutation set, moderate growth defect PMID:16729036
- MIM1: repressible, classical genetics PMID:15242642
- LCB5: null, homozygous diploid, systematic mutation set, strong growth defect PMID:16729036
- MRPL11: null, homozygous diploid, systematic mutation set, strong growth defect PMID:16729036
- COX5A: null, homozygous diploid, systematic mutation set, moderate growth defect PMID:16729036
- MRPL20: null, homozygous diploid, systematic mutation set, strong growth defect PMID:16729036
- RVS161: null, homozygous diploid, systematic mutation set, strong growth defect PMID:16729036
- COQ4: null, homozygous diploid, systematic mutation set, strong growth defect PMID:16729036
- AEP2: null, homozygous diploid, systematic mutation set, moderate growth defect PMID:16729036
- COX23: null, homozygous diploid, systematic mutation set, strong growth defect PMID:16729036
- FET3: null, large-scale survey, strong phenotype PMID:15886332
- MDL2 (ATP-binding cassette permease MDL2): null, homozygous diploid, systematic mutation set, strong growth defect PMID:16729036
- VMA10 (H(+)-transporting V1 sector ATPase subunit G): null, homozygous diploid, systematic mutation set, moderate growth defect PMID:16729036
- MIP1: null, homozygous diploid, systematic mutation set, strong growth defect PMID:16729036
- CLC1: null, homozygous diploid, systematic mutation set, moderate growth defect PMID:16729036
- PLC1: null, homozygous diploid, systematic mutation set, moderate growth defect PMID:16729036
- MNE1: null, homozygous diploid, systematic mutation set, moderate growth defect PMID:16729036
- MRM1: null, homozygous diploid, systematic mutation set, strong growth defect PMID:16729036
- PET100: null, homozygous diploid, systematic mutation set, strong growth defect PMID:16729036
- DIA4 (putative serine--tRNA ligase DIA4): null, homozygous diploid, systematic mutation set, moderate growth defect PMID:16729036
- DID4: null, homozygous diploid, systematic mutation set, strong growth defect PMID:16729036
- OCT1: null, homozygous diploid, systematic mutation set, strong growth defect PMID:16729036
- SWF1: null, homozygous diploid, systematic mutation set, strong growth defect PMID:16729036
- CYC1: null, large-scale survey, strong phenotype PMID:15886332
- SLS1: null, homozygous diploid, systematic mutation set, strong growth defect PMID:16729036
- MRPL22 (mitochondrial 54S ribosomal protein uL22m MRPL22): null, homozygous diploid, systematic mutation set, strong growth defect PMID:16729036
- MSM1 (methionine--tRNA ligase MSM1): null, homozygous diploid, systematic mutation set, strong growth defect PMID:16729036
- BEM2: null, homozygous diploid, systematic mutation set, moderate growth defect PMID:16729036
- PTC1: null, homozygous diploid, systematic mutation set, moderate growth defect PMID:16729036
- MRPL10: null, homozygous diploid, systematic mutation set, moderate growth defect PMID:16729036
- RIM9: null, homozygous diploid, systematic mutation set, moderate growth defect PMID:16729036
- PET494: null, homozygous diploid, systematic mutation set, strong growth defect PMID:16729036
- ATP17: null, homozygous diploid, systematic mutation set, strong growth defect PMID:16729036
- MRPL40: null, homozygous diploid, systematic mutation set, strong growth defect PMID:16729036
- SOV1: null, homozygous diploid, systematic mutation set, strong growth defect PMID:16729036
- YNR025C: null, homozygous diploid, systematic mutation set, moderate growth defect PMID:16729036
- YDL032W: null, homozygous diploid, systematic mutation set, strong growth defect PMID:16729036
- HAP4: null, homozygous diploid, systematic mutation set, strong growth defect PMID:16729036
- CCC2: null, homozygous diploid, systematic mutation set, moderate growth defect PMID:16729036
- GUP1: null, classical genetics, decreased ability to utilize glycerol as carbon source, but no effect with lactate/ethanol PMID:10931309
- COQ5: null, homozygous diploid, systematic mutation set, strong growth defect PMID:16729036
- FUM1: null, classical genetics PMID:1587456
- CAX4: null, homozygous diploid, systematic mutation set, moderate growth defect PMID:16729036
- COQ9: null, homozygous diploid, systematic mutation set, strong growth defect PMID:16729036
- IMG2: null, homozygous diploid, systematic mutation set, strong growth defect PMID:16729036
- PHO85: null, classical genetics PMID:9584169
- HTD2: null, homozygous diploid, systematic mutation set, strong growth defect PMID:16729036
- MRP2: null, homozygous diploid, systematic mutation set, strong growth defect PMID:16729036
- ATP18: null, homozygous diploid, systematic mutation set, moderate growth defect PMID:16729036
- COX20: null, homozygous diploid, systematic mutation set, strong growth defect PMID:16729036
- SOD2: null, homozygous diploid, systematic mutation set, strong growth defect PMID:16729036
- ISA2: null, homozygous diploid, systematic mutation set, moderate growth defect PMID:16729036
- VMA3 (H(+)-transporting V0 sector ATPase subunit c): null, homozygous diploid, systematic mutation set, moderate growth defect PMID:16729036
- COQ2: null, homozygous diploid, systematic mutation set, strong growth defect PMID:16729036
- IMP1: null, homozygous diploid, systematic mutation set, strong growth defect PMID:16729036
- CYT2: null, homozygous diploid, systematic mutation set, strong growth defect PMID:16729036
- COA4: null, homozygous diploid, systematic mutation set, moderate growth defect PMID:16729036
- COX7: null, homozygous diploid, systematic mutation set, strong growth defect PMID:16729036
- PKR1: null, homozygous diploid, systematic mutation set, moderate growth defect PMID:16729036
- CBP1: null, homozygous diploid, systematic mutation set, strong growth defect PMID:16729036
- ACO1 (aconitate hydratase ACO1): null, homozygous diploid, systematic mutation set, strong growth defect PMID:16729036
- QCR8: null, homozygous diploid, systematic mutation set, strong growth defect PMID:16729036
- CBP4: null, homozygous diploid, systematic mutation set, strong growth defect PMID:16729036
- RPL2B: null, homozygous diploid, systematic mutation set, strong growth defect PMID:16729036
- IDH2: null, homozygous diploid, systematic mutation set, moderate growth defect PMID:16729036
- ATP7: null, large-scale survey, strong phenotype PMID:15886332
- MMM1: null, homozygous diploid, systematic mutation set, strong growth defect PMID:16729036
- EUG1: null, homozygous diploid, systematic mutation set, strong growth defect PMID:16729036
- MRP51: null, homozygous diploid, systematic mutation set, strong growth defect PMID:16729036
- VMA8 (H(+)-transporting V1 sector ATPase subunit D): null, homozygous diploid, systematic mutation set, moderate growth defect PMID:16729036
- MTF1: null, homozygous diploid, systematic mutation set, moderate growth defect PMID:16729036
- AFT1: null, homozygous diploid, systematic mutation set, strong growth defect PMID:16729036
- CYC8: unspecified, classical genetics PMID:6373495
- MRPL27: null, homozygous diploid, systematic mutation set, strong growth defect PMID:16729036
- RRG1: null, homozygous diploid, systematic mutation set, strong growth defect PMID:16729036
- MRPL35: null, homozygous diploid, systematic mutation set, strong growth defect PMID:16729036
- GCS1: null, homozygous diploid, systematic mutation set, moderate growth defect PMID:16729036
- MSS116: null, homozygous diploid, systematic mutation set, strong growth defect PMID:16729036
- SNF7 (ESCRT-III subunit protein SNF7): null, classical genetics PMID:8224817
- COX6: null, homozygous diploid, systematic mutation set, strong growth defect PMID:16729036
- MAC1: null, homozygous diploid, systematic mutation set, moderate growth defect PMID:16729036
- MSS18: null, homozygous diploid, systematic mutation set, strong growth defect PMID:16729036
- MRPL25: null, homozygous diploid, systematic mutation set, strong growth defect PMID:16729036
- GID11: null, homozygous diploid, systematic mutation set, strong growth defect PMID:16729036
- MOG1: null, homozygous diploid, systematic mutation set, moderate growth defect PMID:16729036
- PET309 (Pet309p): null, homozygous diploid, systematic mutation set, strong growth defect PMID:16729036
- MRPS17: null, homozygous diploid, systematic mutation set, strong growth defect PMID:16729036
- FZO1: null, homozygous diploid, systematic mutation set, strong growth defect PMID:16729036
- GGC1: null, homozygous diploid, systematic mutation set, strong growth defect PMID:16729036
- SDH5: null, homozygous diploid, systematic mutation set, moderate growth defect PMID:16729036
- LPD1: null, homozygous diploid, systematic mutation set, strong growth defect PMID:16729036
- UME6: null, homozygous diploid, systematic mutation set, moderate growth defect PMID:16729036
- ERG3: null, homozygous diploid, systematic mutation set, moderate growth defect PMID:16729036
- IRC19: null, homozygous diploid, systematic mutation set, strong growth defect PMID:16729036
- YOR199W: null, homozygous diploid, systematic mutation set, moderate growth defect PMID:16729036
- YPR123C: null, homozygous diploid, systematic mutation set, strong growth defect PMID:16729036
- RPO41: null, homozygous diploid, systematic mutation set, strong growth defect PMID:16729036
- PPA2: null, homozygous diploid, systematic mutation set, strong growth defect PMID:16729036
- MRP17: null, homozygous diploid, systematic mutation set, strong growth defect PMID:16729036
- MRPL7: null, homozygous diploid, systematic mutation set, strong growth defect PMID:16729036
- SHY1: null, homozygous diploid, systematic mutation set, strong growth defect PMID:16729036
- COQ10: null, homozygous diploid, systematic mutation set, strong growth defect PMID:16729036
- YKL169C: null, homozygous diploid, systematic mutation set, strong growth defect PMID:16729036
- KGD1 (alpha-ketoglutarate dehydrogenase KGD1): null, homozygous diploid, systematic mutation set, strong growth defect PMID:16729036
- RSM25: null, homozygous diploid, systematic mutation set, strong growth defect PMID:16729036
- MRPS28: null, homozygous diploid, systematic mutation set, strong growth defect PMID:16729036
- HAP2: reduction of function, classical genetics PMID:2182199; null, homozygous diploid, systematic mutation set, strong growth defect PMID:16729036
- SWI3: reduction of function, classical genetics PMID:8322516; null, homozygous diploid, systematic mutation set, moderate growth defect PMID:16729036
- ATP1 (F1F0 ATP synthase subunit alpha): null, homozygous diploid, systematic mutation set, moderate growth defect PMID:16729036
- MSW1: null, homozygous diploid, systematic mutation set, strong growth defect PMID:16729036
- MCT1: null, classical genetics PMID:9388293
- DSS1 (exoribonuclease II): null, homozygous diploid, systematic mutation set, strong growth defect PMID:16729036
- RSM7: null, homozygous diploid, systematic mutation set, strong growth defect PMID:16729036
- DOC1: null, homozygous diploid, systematic mutation set, moderate growth defect PMID:16729036
- MRPL8: null, homozygous diploid, systematic mutation set, strong growth defect PMID:16729036
- ATP5: null, homozygous diploid, systematic mutation set, strong growth defect PMID:16729036
- YCL007C: null, homozygous diploid, systematic mutation set, moderate growth defect PMID:16729036
- MRH4 (ATP-dependent RNA helicase): null, homozygous diploid, systematic mutation set, strong growth defect PMID:16729036
- YIL014C-A: null, homozygous diploid, systematic mutation set, strong growth defect PMID:16729036
- YNR042W: null, homozygous diploid, systematic mutation set, strong growth defect PMID:16729036
- CBT1: null, homozygous diploid, systematic mutation set, moderate growth defect PMID:16729036
- MDM38: null, homozygous diploid, systematic mutation set, moderate growth defect PMID:16729036
- MEF1: null, homozygous diploid, systematic mutation set, strong growth defect PMID:16729036
- SNF1: null, homozygous diploid, systematic mutation set, strong growth defect PMID:16729036
- MRPL16: null, homozygous diploid, systematic mutation set, strong growth defect PMID:16729036
- SDH4: null, large-scale survey, strong phenotype PMID:15886332
- HAP3: reduction of function, classical genetics PMID:2182199
- RNR4: null, homozygous diploid, systematic mutation set, strong growth defect PMID:16729036
- RSM19: null, homozygous diploid, systematic mutation set, strong growth defect PMID:16729036
- NIP100: null, homozygous diploid, systematic mutation set, moderate growth defect PMID:16729036
- MRX14: null, homozygous diploid, systematic mutation set, strong growth defect PMID:16729036
- YJL120W: null, homozygous diploid, systematic mutation set, moderate growth defect PMID:16729036
- LAG2: null, classical genetics PMID:8760941
- PGK1: null, classical genetics PMID:400791
- VMA6: null, homozygous diploid, systematic mutation set, moderate growth defect PMID:16729036
- RSM27: null, homozygous diploid, systematic mutation set, strong growth defect PMID:16729036
- YOR331C: null, homozygous diploid, systematic mutation set, strong growth defect PMID:16729036
- LAT1 (dihydrolipoyllysine-residue acetyltransferase): null, homozygous diploid, systematic mutation set, moderate growth defect PMID:16729036
- SAC1: null, homozygous diploid, systematic mutation set, strong growth defect PMID:16729036
- MDM31: null, homozygous diploid, systematic mutation set, moderate growth defect PMID:16729036
- GTF1: null, homozygous diploid, systematic mutation set, strong growth defect PMID:16729036
- NDI1: null, homozygous diploid, systematic mutation set, moderate growth defect PMID:16729036
- MRP21: null, homozygous diploid, systematic mutation set, strong growth defect PMID:16729036
- NGG1: null, homozygous diploid, systematic mutation set, moderate growth defect PMID:16729036
- MRPL13: null, homozygous diploid, systematic mutation set, strong growth defect PMID:16729036
- ATP2: null, homozygous diploid, systematic mutation set, strong growth defect PMID:16729036
- AEP1: null, homozygous diploid, systematic mutation set, strong growth defect PMID:16729036
- HER2: null, homozygous diploid, systematic mutation set, strong growth defect PMID:16729036
- FTR1: null, large-scale survey, strong phenotype PMID:15886332
- IPL1: conditional, classical genetics, elevated temperature (34°C) PMID:22870406
- ETR1: null, homozygous diploid, systematic mutation set, strong growth defect PMID:16729036; null, classical genetics PMID:18552191
- TCM62: null, homozygous diploid, systematic mutation set, moderate growth defect PMID:16729036
- VMA11: null, homozygous diploid, systematic mutation set, strong growth defect PMID:16729036
- MRPL24: null, homozygous diploid, systematic mutation set, strong growth defect PMID:16729036
- SLA1: null, homozygous diploid, systematic mutation set, strong growth defect PMID:16729036
- VPH2: null, homozygous diploid, systematic mutation set, moderate growth defect PMID:16729036
- YPR099C: null, homozygous diploid, systematic mutation set, strong growth defect PMID:16729036
- ADA2: null, homozygous diploid, systematic mutation set, moderate growth defect PMID:16729036
- MSF1: null, homozygous diploid, systematic mutation set, strong growth defect PMID:16729036
- NFU1 (Nfu1p): null, classical genetics, slow growth PMID:10095102
- IRC14: null, homozygous diploid, systematic mutation set, moderate growth defect PMID:16729036
- MSH1: null, homozygous diploid, systematic mutation set, strong growth defect PMID:16729036
- VMA13: null, homozygous diploid, systematic mutation set, moderate growth defect PMID:16729036
- YBL100C: null, homozygous diploid, systematic mutation set, strong growth defect PMID:16729036
- MSD1: null, homozygous diploid, systematic mutation set, strong growth defect PMID:16729036
- COX16: null, homozygous diploid, systematic mutation set, strong growth defect PMID:16729036
- MGM101: null, homozygous diploid, systematic mutation set, strong growth defect PMID:16729036
- MZM1: null, homozygous diploid, systematic mutation set, strong growth defect PMID:16729036
- BCS1: null, homozygous diploid, systematic mutation set, strong growth defect PMID:16729036
- OAR1: null, classical genetics PMID:9388293
- ATP22: null, homozygous diploid, systematic mutation set, strong growth defect PMID:16729036
- MSS2 (Mss2p): null, homozygous diploid, systematic mutation set, strong growth defect PMID:16729036
- COQ6: null, homozygous diploid, systematic mutation set, strong growth defect PMID:16729036
- DCS1: null, homozygous diploid, systematic mutation set, strong growth defect PMID:16729036
- MBP1: null, homozygous diploid, systematic mutation set, strong growth defect PMID:16729036
- EXO5: null, homozygous diploid, systematic mutation set, strong growth defect PMID:16729036
- YGR219W: null, homozygous diploid, systematic mutation set, strong growth defect PMID:16729036
- SLM5: null, homozygous diploid, systematic mutation set, moderate growth defect PMID:16729036
- VMA1: null, homozygous diploid, systematic mutation set, moderate growth defect PMID:16729036
- RPE1: null, homozygous diploid, systematic mutation set, moderate growth defect PMID:16729036
- ISA1: null, homozygous diploid, systematic mutation set, strong growth defect PMID:16729036
- PAH1: conditional, classical genetics PMID:17971454
- EOS1: null, homozygous diploid, systematic mutation set, moderate growth defect PMID:16729036
- CBP3: null, homozygous diploid, systematic mutation set, strong growth defect PMID:16729036
- ABF2: null, homozygous diploid, systematic mutation set, strong growth defect PMID:16729036
- PCP1: null, homozygous diploid, systematic mutation set, strong growth defect PMID:16729036
- MRP1: null, homozygous diploid, systematic mutation set, strong growth defect PMID:16729036
- KGD2: null, homozygous diploid, systematic mutation set, moderate growth defect PMID:16729036
- VPS4: null, homozygous diploid, systematic mutation set, moderate growth defect PMID:16729036
- QCR2: null, homozygous diploid, systematic mutation set, strong growth defect PMID:16729036
- SNF2: reduction of function, classical genetics PMID:8322516; null, homozygous diploid, systematic mutation set, strong growth defect PMID:16729036
- MGM1: null, homozygous diploid, systematic mutation set, strong growth defect PMID:16729036
- SUV3: null, homozygous diploid, systematic mutation set, strong growth defect PMID:16729036
- COR1: null, homozygous diploid, systematic mutation set, strong growth defect PMID:16729036
- PIM1: null, classical genetics PMID:8276800; null, classical genetics PMID:8146662
- SRM1: conditional, classical genetics, permissive temperature (27°C) PMID:31372715
- YDL068W: null, homozygous diploid, systematic mutation set, strong growth defect PMID:16729036
- CTR1: null, large-scale survey, strong phenotype PMID:15886332; null, homozygous diploid, systematic mutation set, strong growth defect PMID:16729036
- SDH1: null, homozygous diploid, systematic mutation set, moderate growth defect PMID:16729036
- VMA22: null, homozygous diploid, systematic mutation set, moderate growth defect PMID:16729036
- SNF5: reduction of function, classical genetics PMID:8322516
- ATP10 (Atp10p): null, homozygous diploid, systematic mutation set, strong growth defect PMID:16729036

Parent terms: is a utilization of carbon source: decreased
